Transcription factor: CREM (cAMP responsive element modulator) (part 4 of 6)
Species: Homo sapiens
Database: UniBind robust binding sites
Method: ChIP-seq peaks with a well-placed motif match, within 1000 bases of a transcription start site; from most of the collection's experiments

Genes with a site, most supported first, continued:
PRXL2B, ARHGEF16, AL513320.1, WRAP73, ENSG00000227589, SMIM1, C1orf174, LINC01134, LINC02780, RPL22, ESPN, AL031848.1, PLEKHG5, DNAJC11, Z98884.1, ERRFI1, EIF2S3P1, ENSG00000232912, MIR34A, MIR34AHG, LNCTAM34A, PIK3CD, PIK3CD-AS1, ENSG00000233268, CTNNBIP1,
LZIC, NMNAT1, AL357140.2, AL354956.1, SRM, EXOSC10, ENSG00000230337, MTOR, UBIAD1, ENSG00000238199, FBXO2, FBXO44, AGTRAP, C1orf167, RNU5E-4P, PLOD1, TNFRSF1B, MIR7846, AL031293.1, KAZN, TMEM51-AS2, PLEKHM2, ENSG00000270620, SRARP, HSPB7,
CLCNKB, FAM131C, ARHGEF19-AS1, AL109627.1, CROCCP3, ENSG00000285853, NBPF1, ENSG00000186301, CROCCP2, RNU1-2, PADI2, RCC2, ACTL8, ENSG00000225387, SLC66A1, AKR7A2, ENSG00000240490, CAPZB, HTR6, OTUD3, UBXN10, PLA2G2C, ENSG00000284710, ENSG00000226664, CAMK2N1,
PINK1, MIR6084, DDOST, KIF17, EIF4G3, AL031005.2, LINC02596, RAP1GAP, ENSG00000283234, ZBTB40, KDM1A, TEX46, HTR1D, HNRNPR, ZNF436, ASAP3, E2F2, LYPLA2, HMGCL, AL590609.3, CNR2, PNRC2, IFNLR1, GRHL3, LINC02800,
ENSG00000232298, STPG1, RCAN3, RCAN3AS, CLIC4, AL445471.2, ENSG00000284657, LDLRAP1, MAN1C1, AUNIP, AL033528.2, ENSG00000223624, STMN1, CNKSR1, ZNF683, HMGN2, ENSG00000229247, ENSG00000235069, AL512408.1, PIGV, SFN, GPATCH3, NR0B2, TRNP1, SLC9A1,
SYTL1, MAP3K6, FCN3, FGR, ENSG00000233975, PTAFR, ATP5IF1, ENSG00000290123, SNHG3, SNORA73A, SNORA44, YTHDF2, ENSG00000289291, SRSF4, LINC01756, AL137857.1, LINC01778, RN7SL371P, EEF1A1P46, ENSG00000284543, TINAGL1, ENSG00000229167, HCRTR1, KHDRBS1, TMEM39B,
AL445248.1, KPNA6, LCK, ZBTB8A, RBBP4, TSLIG1, S100PBP, YARS1, AK2, AZIN2, ENSG00000278997, PHC2, ENSG00000233246, AL121988.1, C1orf216, AGO1, ADPRS, MNMIP1, OSCP1, AC117945.1, LOC124904023, ZC3H12A, LITATS1, MEAF6, DNALI1,
ENSG00000237749, EPHA10, MIR3659, ENSG00000238063, AL354702.2, BMP8A, HEYL, BMP8B, LOC101929536, LINC02811, TRIT1, MYCL, PPT1, TMCO2, ENSG00000213172, ENSG00000287743, ENSG00000272145, KCNQ4, CITED4, LOC100128362, AL391730.2, FOXO6-AS1, HIVEP3, ENSG00000287587, CCDC30,
ZNF691, ZNF691-DT, ENSG00000288955, TMEM125, CDC20, CDC20-DT, HYI, HYI-AS1, ST3GAL3, ENSG00000236200, DPH2, ATP6V0B, ENSG00000285649, CCDC24, SLC6A9, LOC107984948, RNU5F-1, RNU5D-1, PLK3, HPDL, TOE1, MUTYH, TESK2, ENSG00000288208, PRDX1,
AKR1A1, ENSG00000227857, LURAP1, ENSG00000291138, ATPAF1, EFCAB14-AS1, ENSG00000290081, TAL1, CMPK1, ENSG00000213478, TTC39A, ZFYVE9, CC2D1B, AL513218.2, COA7, ZYG11B, LOC100652967, LRP8, ENSG00000225675, YIPF1, LRRC42, TMEM59, TCEANC2, SSBP3, FAM151A,
PARS2, DHCR24, AC096536.2, USP24, ENSG00000260971, LINC01767, C8A, C8B, LINC02777, ENSG00000228121, ENSG00000237352, LINC01748, NFIA-AS1, TM2D1, USP1, RPSAP65, LINC00466, ROR1-AS1, LINC01359, ENSG00000288804, AK4, DNAJC6, ENSG00000290094, LEPR, LEPROT,
SGIP1, DNAI4, ENSG00000289394, IL23R, HNRNPCP9, MIR1262, LRRC7, LINC03102, PTGER3, ZRANB2, ZRANB2-DT, LRRIQ3, FPGT, FPGT-TNNI3K, CRYZ, TYW3, ACADM, ENSG00000230863, MSH4, ENSG00000233099, RNA5SP20, USP33, ADGRL2, TTLL7, SPATA1,
CTBS, MCOLN2, ENSG00000280099, C1orf52, AC092807.3, ZNHIT6, LOC100421468, LOC100421465, LINC01140, ENSG00000234518, GBP2, LRRC8D, ENSG00000272931, ZNF326, BARHL2, ENSG00000225446, LINC02609, BTBD8, RPAP2, GLMN, LOC124904219, FNBP1L, ENSG00000224093, MIR760, GCLM,
ARHGAP29, ENSG00000230427, TLCD4, TLCD4-RWDD3, RWDD3, RWDD3-DT, RN7SKP270, PTBP2, PLPPR4, PALMD, FRRS1, RTCA, ENSG00000224616, CDC14A, AL589990.1, SLC30A7, ENSG00000230946, DPH5, DPH5-DT, ENSG00000225938, S1PR1, RNU6-965P, NTNG1, ENSG00000289612, VAV3-AS1,
SLC25A24, AL359258.2, ENSG00000280186, HENMT1, AL160171.1, GPSM2, ENSG00000228054, AL356488.2, SCARNA2, SARS1, CELSR2, MYBPHL, PSMA5, SYPL2, CYB561D1, GSTM3, EPS8L3, STRIP1, LOC105378895, KCNC4, KCNC4-DT, LAMTOR5, LAMTOR5-AS1, CYMP-AS1, KCNA2,
CHI3L2, DENND2D, CIMAP3, WDR77, ATP5PB, C1orf162, RAP1A, WNT2B, RNU7-70P, MOV10, PPM1J, ENSG00000261595, ENSG00000226419, LRIG2, LRIG2-DT, LOC100421402, ENSG00000225650, ENSG00000233730, VANGL1, MAB21L3, AL390066.2, IGSF3, MIR320B1, CD101, TTF2,
CD101-AS1, SPAG17, LOC105378930, ENSG00000187481, PHGDH, ZNF697, NOTCH2P1, RNVU1-4, RNVU1-23, RNVU1-26, PDZK1, CD160, ENSG00000244619, AC243547.2, POLR3GL, ANKRD34A, CHD1L, RNVU1-1, RNVU1-27, APH1A, ENSG00000289041, RPRD2, TARS2, ECM1, FALEC,
ADAMTSL4, MIR4257, ENSG00000203804, ENSG00000289457, RN7SL473P, MCL1, LOC107985203, GOLPH3L, CTSS, CERS2, ANXA9, SEMA6C, ENSG00000289288, PIP5K1A, PSMD4, AL391069.1, CGN, TUFT1, AL365436.2, SNX27, CELF3, MRPL9, OAZ3, TDRKH, TDRKH-AS1,
RORC, AL450992.3, S100A10, SPRR2D, ENSG00000238279, S100A6, S100A16, NPR1, INTS3, AL513523.4, ENSG00000289935, DENND4B, JTB, JTB-DT, NUP210L, ENSG00000278694, AQP10, IL6R, IL6R-AS1, KCNN3, PBXIP1, FLAD1, ZBTB7B, EFNA4, EFNA4-EFNA3,
EFNA3, EFNA1, GBA1LP, ARHGEF2, ARHGEF2-AS1, RAB25, SEMA4A, LOC124900449, SLC25A44, CCT3, RHBG, ENSG00000288835, NES, AL590666.3, HDGF, AL590666.5, NTRK1, LRRC71, FCRL4, CD1D, SPTA1, MNDA, IFI16, CFAP45, MIR4259,
ENSG00000287040, SLAMF9, PIGM, DCAF8-DT, NHLH1, LY9, USF1, ENSG00000289121, PPOX, ENSG00000290115, NDUFS2, MIR5187, NR1I3, MPZ, FCGR2A, NOS1AP, DDR2, HSD17B7, LOC124904671, ALDH9A1, ENSG00000215838, TMCO1, ENSG00000224358, UCK2, POGK,
MAEL, ILDR2, POU2F1, AL359962.3, RCSD1, AL031733.2, MPZL1, Z99943.1, ENSG00000250762, SFT2D2, LOC101928565, ENSG00000229612, SELL, FIRRM, METTL18, ENSG00000288139, LINC01681, GORAB, GORAB-AS1, LOC100422549, ENSG00000236741, DNM3, C1orf105, TNFSF4, TEX50,
RABGAP1L-AS1, COP1, RASAL2, RASAL2-AS1, C1orf220, ENSG00000273062, ANGPTL1, ENSG00000289432, FAM20B, ENSG00000227141, ENSG00000229407, ENSG00000261831, QSOX1, ENSG00000270711, STX6, LINC01732, ENSG00000233537, RGS16, DHX9, ENSG00000287808, LAMC1, NCF2, RGL1, ARPC5, ENSG00000289581,
TSEN15, ENSG00000290066, ENSG00000285847, ENSG00000286378, NIBAN1, SWT1, TRMT1L, PTGS2, ENSG00000273129, RGS1, LOC107985241, RGS2-AS1, B3GALT2, F13B, LHX9, ENSG00000287989, LOC124904478, ENSG00000236278, ENSG00000290125, ZNF281, IGFN1, CSRP1, CSRP1-AS1, NAV1, MIR5191,
GPR37L1, ARL8A, LGR6, MGAT4EP, ACTG1P25, ENSG00000291234, RABIF, CYB5R1, PPFIA4, LINC01353, ATP2B4, LAX1, ETNK2, REN, LINC00628, ENSG00000225063, SLC45A3, SLC41A1, ENSG00000286619, IKBKE, AC244034.2, RASSF5, FCMR, PFKFB2, C4BPB,
CR2, CR1L, CD46P1, HSD11B1-AS1, TRAF3IP3, IRF6, ENSG00000289700, HHAT, AC105275.2, ENSG00000288738, NEK2, NEK2-DT, LPGAT1, LPGAT1-AS1, ENSG00000233626, AL606468.1, PACC1, AC092803.2, NSL1, TATDN3, FLVCR1, FLVCR1-DT, RPS6KC1, AL592402.1, KCTD3,
GPATCH2, SPATA17, TGFB2, ENSG00000232480, BPNT1, MIR194-1, ENSG00000270708, RAB3GAP2, ENSG00000227925, AL513314.1, TLR5, LOC124904522, TP53BP2, ENSG00000288999, RN7SKP49, LOC101927143, NVL, DNAH14, LBR, LOC102723834, TMEM63A, H3-3A, ENSG00000272562, LINC01703, LIN9,
COQ8A, ENSG00000287205, JMJD4, SNAP47, LOC105373289, MIR5008, WNT9A, ENSG00000280157, AL136379.1, IBA57-DT, LOC124904535, LOC101927401, TRIM11-AS1, H2BC27P, TMEM78, CCSAP, AL160004.1, GALNT2, COG2, RNU6-1211P, AL360006.1, AL355472.3, TARBP1, LINC00184, AL160408.3,
LINC01132, LINC02961, ENSG00000286263, ENSG00000258082, RPL23AP23, TBCE, MTND4P10, MTND4LP21, MTND3P8, ENSG00000227236, ENSG00000229291, NID1, EDARADD, KMO, OPN3, CHML, AL133390.1, ENSG00000289439, DESI2, KIF26B, SMYD3-AS1, CHCHD4P5, RNU6-1283P, TFB2M, CNST,
SCCPDH, ZNF496, ZNF496-DT, ENSG00000289728, GCSAML, OR2T10, ZNF692, ZNF692-DT, RNA5SP297, DIP2C-AS2, DIP2C-AS1, LINC00200, ADARB2, AL357833.1, ENSG00000229672, MIR6078, AKR1E2, AKR1C3, AL355303.1, ENSG00000291045, TUBAL3, ENSG00000288922, ASB13, ENSG00000270427, ENSG00000240180,
LOC124902573, RPL32P23, RBM17, MIR3155A, MIR3155B, LINC02649, ENSG00000238266, LINC00706, ENSG00000285845, LOC105376387, KIN, ATP5F1C, GATA3-AS1, AL390294.1, CELF2-AS2, ENSG00000230322, ECHDC3, ENSG00000289920, DHTKD1, CAMK1D, ENSG00000226209, AL355870.1, FAM107B, MEIG1, ACBD7,
PTER, VIM-AS1, ST8SIA6-AS1, HACD1, STAM, STAM-DT, SLC39A12, CACNB2, AIFM1P1, NEBL, ENSG00000231920, ENSG00000279631, SPAG6, ENSG00000279819, ARHGAP21, ENSG00000228667, RN7SKP241, ENKUR, ENSG00000284951, AL390961.1, RNU6-946P, ABI1, ENSG00000215409, ODAD2, MPP7,
ENSG00000282996, LINC02652, BAMBI, ENSG00000232624, RNA5SP308, SVIL-AS1, LOC105376473, MTPAP, MAP3K8, ENSG00000289874, LOC105376478, ENSG00000289898, ENSG00000237797, ENSG00000289412, ENSG00000217094, EPC1-AS1, ENSG00000233825, ENSG00000228816, CUL2, CCNY, ENSG00000271335, MIR4683, ENSG00000287528, ZNF37A, ENSG00000283930,
HSD17B7P2, ZNF37BP, LINC02633, ENSG00000285712, FXYD4, AL450326.3, ZNF485, CAP1P2, ZNF32, LINC00841, ENSG00000237590, AL137026.3, ENSG00000236442, ALOX5, PARGP1, TIMM23, NCOA4, GDF2, ZNF488, ENSG00000254929, AC068898.1, WDFY4, VSTM4, HMGB1P50, C10orf53,
TIMM23B-AGAP6, TIMM23B, PARG, A1CF, MBL2, CISD1, UBE2D1, RHOBTB1, LOC107984236, LINC00845, RNU6-543P, REEP3, ENSG00000228065, CTNNA3, RPL21P92, AL133551.1, RPL12P8, KIFBP, ACTBP14, VPS26A, ENSG00000235645, ENSG00000229097, PALD1, ADAMTS14, PCBD1,
UNC5B-AS1, SLC29A3, LOC105378353, PSAP, ENSG00000289592, ASCC1, ANAPC16, DDIT4-AS1, MICU1, MCU, AC073389.1, ZSWIM8, NDST2, ENSG00000272916, AC063962.1, KAT6B, DUSP13B, COMTD1, ENSG00000227271, ENSG00000225652, RPS24, AL583852.1, ZCCHC24, TMEM254, ENSG00000230091,
TSPAN14, SH2D4B, AL603756.1, WAPL, WAPL-DT, OPN4, ENSG00000289258, BMPR1A, AC067750.1, RNU1-19P, SNCG, MMRN2, ENSG00000271880, ENSG00000272734, AL136982.7, MINPP1, ENSG00000286445, AL138767.1, STAMBPL1, FAS, ACTA2, IFIT3, ENSG00000280560, RPP30, IDE,
HHEX, EXOC6, AL358613.2, RBP4, CC2D2B, RNA5SP324, MIR607, LOC112268065, ENSG00000237169, PGAM1, MORN4, MARVELD1, HPS1, HPS1-AS1, ENSG00000289758, ABCC2, DNMBP-AS1, LZTS2, POLL, DPCD, NPM3, OGA, PSD, CUEDC2, SUFU,
ENSG00000272933, CNNM2, LOC107984265, RPS15AP29, NT5C2, PCGF6, TAF5, MIR1307, SH3PXD2A, SLK, ENSG00000289744, LOC102724351, SFR1, MIR4482, GSTO2, MXI1, SMNDC1, ADRA2A, ACSL5, ENSG00000225292, ENSG00000234393, ENSG00000288933, ADRB1, ABLIM1, HSPA12A,
SHTN1, SLC18A2, SLC18A2-AS1, EMX2, FAM204A, LINC00867, NANOS1, PRDX3, ENSG00000228485, GRK5-AS1, MIR4681, LINC02930, RPS15AP5, FAM24B, C10orf88B, HMX3, ENSG00000270902, CHST15, FAM53B, EEF1AKMT2, ENSG00000258539, ABRAXAS2, AL731577.1, CTBP2, UROS,
FANK1, FANK1-AS1, C10orf90, AL391869.1, GLRX3, FP565171.1, AL162274.1, BNIP3, JAKMIP3, PWWP2B, ENSG00000226900, ENSG00000289039, ENSG00000289633, KNDC1, UTF1, VENTX, MIR202HG, MIR202, CALY, AL360181.4, MTG1, ENSG00000289568, ENSG00000255533, PKP3, AC137894.1,
LMNTD2-AS1, MIR210, MIR210HG, PHRF1, IRF7, CDHR5, AC131934.1, DEAF1, TMEM80, EPS8L2, AP006621.4, GATD1, GATD1-DT, CEND1, SLC25A22, PANO1, SNORA52, PNPLA2, CRACR2B, CD151, AP006621.1, CHID1, MUC5B, MIR6744, ENSG00000287935,
BRSK2, TSPAN32, C11orf21, CD81-AS1, KCNQ1OT1, COX6CP18, KCNQ1-AS1, PHLDA2, CARS1, AC108448.3, OR55B1P, TRIM68, AC113331.1, AC104389.2, HBD, UBQLN3, CAVIN3, SMPD1, RRP8, ILK, AC091564.2, ZNF215, AC087280.2, CYB5R2, TRIM66,
ENSG00000255159, AP006259.1, TMEM41B, IPO7, SWAP70, SBF2-AS1, SBF2, LYVE1, CTR9, LOC124902629, ENSG00000289919, GALNT18, AC124276.1, ENSG00000254680, PARVA, LINC00958, BMAL1, ENSG00000290083, BTBD10, AC021269.3, LINC02683, RRAS2, PSMA1, PDE3B, CYP2R1,
CALCB, CALCA, SOX6, USH1C, SERGEF, SAAL1, ENSG00000255254, MRGPRX3, SAA2, UEVLD, ENSG00000254966, E2F8, NAV2, ENSG00000255270, NAV2-AS3, FANCF, SVIP, AC006299.1, BBOX1, CCDC34, ARL14EP, ARL14EP-DT, ENSG00000242353, PAX6, ENSG00000227160,
EIF3M, DEPDC7, LINC02722, AC113192.3, LMO2, CAT, ENSG00000255427, EHF, APIP, CD44, CD44-DT, SLC1A2, LDLRAD3, ENSG00000241228, IFTAP, RAG2, TTC17, AC087276.2, AC068205.1, C11orf96, AC087521.1, ACCSL, ALX4, ENSG00000254497, FREY1,
AC068385.1, PEX16, LARGE2, LOC101928894, ENSG00000255007, MDK, CHRM4, CKAP5, LRP4-AS1, AC021573.1, AC090589.2, ARFGAP2, AC090559.2, CELF1, PTPMT1, MTCH2, AGBL2, ENSG00000254780, PTPRJ, ENSG00000254518, SEPTIN7P11, OR8H1, APLNR, RTN4RL2, SLC43A1,
TIMM10, UBE2L6, SERPING1, ENSG00000290827, ENSG00000289621, LOC100422398, ENSG00000288788, DTX4, LOC102723575, MRPL16, TCN1, MS4A3, MS4A7, MS4A14, ENSG00000257052, VPS37C, TKFC, DDB1, TMEM138, CYB561A3, SAXO4, LOC105369329, DAGLA, MYRF, ENSG00000289268,
BEST1, RPS2P37, INCENP, AP002793.1, AP003306.1, ASRGL1, AP003306.2, AHNAK, AP001363.2, MTA2, SNORA57, CSKMT, ENSG00000255432, C11orf98, LRRN4CL, POLR2G, TMEM223, MIR6514, SLC22A9, PLAAT5, PLAAT2, PLAAT3, ENSG00000270269, RTN3, ZFTA,
SPINDOC, MARK2, TRPT1, NUDT22, DNAJC4, PPP1R14B, PPP1R14B-AS1, PLCB3, ESRRA, PRDX5, TRMT112, AP003774.1, LINC02724, AP005273.1, RASGRP2, MAJIN, BATF2, VPS51, ENSG00000278952, TIGD3, ENSG00000289231, ENSG00000278050, ENSG00000278144, MIR612, FAUP4,
MASCRNA, SCYL1, LTBP3, FAM89B, SIPA1, RNASEH2C, OVOL1-AS1, DRAP1, C11orf68, BANF1, EIF1AD, AP006287.2, KLC2, LOC124902694, RAB1B, ENSG00000254762, TMEM151A, AP001107.3, CD248, RIN1, B4GAT1, B4GAT1-DT, SLC29A2, LOC124900311, MRPL11,
CTSF, RBM4, TOP6BL, SPTBN2, LRFN4, GRK2, ANKRD13D, AP001885.2, TBC1D10C, CORO1B, FAM86C2P, ENSG00000254610, ENSG00000290995, UNC93B1, ALDH3B1, NDUFS8, GLTC1, TCIRG1, ENSG00000289908, GAL, AP003071.3, TPCN2, ENSG00000287725, SMIM38, ENSG00000260877,
AP000439.3, LTO1, ENSG00000255539, NADSYN1, FAM86C1P, ENSG00000291186, RNF121, XNDC1N, XNDC1N-ZNF705EP-ALG1L9P, IL18BP, LAMTOR1, FOLR1, INPPL1, PDE2A, PDE2A-AS1, ENSG00000256007, AP002761.2, AP002761.4, ENSG00000256347, P2RY6, MRPL48, ENSG00000256681, PAAF1, COA4, LOC100421622,
PGM2L1, AP001085.1, MIR548AL, NEU3, ARRB1, DGAT2, DGAT2-DT, THAP12, GVQW3, LINC02757, LRRC32, AP001189.4, TSKU, TSKU-AS1, ACER3, B3GNT6, MYO7A, AQP11, ENSG00000255115, ALG8, KCTD21-AS1, ENSG00000288538, LINC02728, MIR4300HG, PCF11,
SYTL2, AP003128.1, PICALM, ENSG00000254699, FZD4, FZD4-DT, TMEM135, RAB38, ENSG00000279684, DEUP1, SMCO4, GPR83, AMOTL1, CWC15, KDM4D, SRSF8, SESN3, ENSG00000270753, CNTN5, PGR, ENSG00000282728, CFAP300, YAP1, MSANTD4, CWF19L2,
ACAT1, AP002433.1, ENSG00000270423, ZC3H12C, ENSG00000290078, POU2AF1, LOC100132078, AP002008.1, PPP2R1B, ENSG00000254450, ALG9, ENSG00000254638, BCO2, ANKK1, USP28, AP002755.1, REXO2, CADM1, LINC02703, BUD13, BUD13-DT, APOA5, APOC3, PCSK7, RNF214,
AP000757.2, FXYD6, JAML, ATP5MG, AP001267.1, ENSG00000285827, AP001267.4, AP001267.2, TMEM25, TTC36-AS1, ARCN1, PHLDB1, MIR6716, AP004609.3, BCL9L, MIR4492, ENSG00000255121, H2AX, HINFP, NLRX1, MCAM, LOC124900316, C1QTNF5, TBCEL, SORL1,
BSX, HSPA8, AP000926.2, LOC124900305, GRAMD1B, SCN3B, ZNF202, ENSG00000290080, OR6M2P, ENSG00000290781, OR8F1P, OR8B4, OR8B8, ENSG00000229386, ENSG00000255045, ROBO3, SLC37A2, DDX25, PUS3, TIRAP, TIRAP-AS1, ST3GAL4, GSEC, FLI1, NFRKB,
ZBTB44-DT, ZBTB44, SNX19, GLB1L3, ENSG00000289399, LINC02684, SLC6A12, LOC105369595, ERC1, AC004803.1, LINC00942, FBXL14, WNT5B, ENSG00000289832, ENSG00000287698, ENSG00000256837, FKBP4, AC005841.1, FOXM1, RHNO1, AC005865.2, ENSG00000291189, RNU6-174P, CRACR2A, ENSG00000283138,
PARP11, CCND2-AS1, ENSG00000290063, AKAP3, NDUFA9, ENSG00000255639, LINC02443, RN7SL391P, VAMP1, NCAPD2, MRPL51, ENO2, ATN1, C12orf57, RNU7-1, U47924.2, MIR200CHG, EMG1, PHB2, ENSG00000290146, LPCAT3, ENSG00000255977, NIFKP3, SLC2A14, ENSG00000290484,
SLC2A3, RPS20P28, FOXJ2, C3AR1, AICDA, RIMKLB, LINC00612, A2M-AS1, A2M, ENSG00000256720, CLEC2D, CLECL1P, CLEC2B, ENSG00000255734, CLEC7A, KLRK1-AS1, MANSC1, ENSG00000290048, PLBD1, PLBD1-AS1, ENSG00000214772, ART4, PTPRO, PIK3C2G, PLEKHA5,
LDHB, ENSG00000285854, KCNJ8, ST8SIA1, LOC124902897, BCAT1, ENSG00000255921, LINC02909, DNAI7, ETFRF1, RASSF8, RASSF8-AS1, AC022509.3, ENSG00000255968, INTS13, FGFR1OP2, AC009509.2, MRPS35, ENSG00000256377, ENSG00000274075, FAR2, FAR2-AS1, CAPRIN2, LINC00941, AC010198.1,
ETFBKMT, ENSG00000276058, ENSG00000252204, ENSG00000256372, RPLP2P4, RESF1, ENSG00000255760, SYT10, LINC02963, KIF21A, ABCD2, REDIC1, SLC2A13, AC079684.1, PRICKLE1, AC079600.3, PLEKHA8P1, ANO6, PCED1B-AS1, LOC124900322, ENSG00000257906, RAPGEF3, SLC48A1, AC004466.1, VDR,
AC121338.2, PFKM, AC074029.3, ZNF641, AC090115.1, OR11M1P, KANSL2, CACNB3, FKBP11, DDN, RHEBL1, DHH-AS1, TUBA1B, C1QL4, PRPF40B, AQP2, AQP6, AC008147.1, MIR1293, LIMA1, FAM186A, LARP4, DIP2B, RNU6-1273P, LETMD1,
SMAGP, BIN2, SCN8A, AC068987.2, TMDD1, ACVRL1, AC025259.1, KRT7-AS, AC055716.3, ENSG00000257402, ENSG00000258071, ENSG00000241146, TNS2, IGFBP6, SOAT2, ENSG00000257808, CSAD, ZNF740, SLC61A1, PFDN5, ENSG00000288663, MYG1, AAAS, ATF7, ATF7-NPFF,
ATP5MC2, HOXC9, HOXC-AS2, HOXC-AS1, ENSG00000273046, SCAT2, ENSG00000258086, AC079313.2, ITGA5, GTSF1, NCKAP1L, OR10AE3P, AC009779.5, TMT1B, MMP19, AC034102.8, SMARCC2, AC073896.4, SLC39A5, IL23A, ENSG00000274823, NACA, HSD17B6, PRIM1, ACKR5,
NEMP1, LRP1-AS, INHBE, DCTN2, KIF5A, PIP4K2C, B4GALNT1, OS9, CDK4, AC025165.4, AVIL, CTDSP2, LRIG3-DT, SLC16A7, USP15, MIR6125, MIRLET7I, LINC01465, PPM1H, RXYLT1, RXYLT1-AS1, TBK1, AC135279.4, RASSF3, RASSF3-AS1,
MIR548C, MIR548Z, TBC1D30, GNS, ENSG00000288591, AC026124.2, ENSG00000255866, LINC02454, ENSG00000225422, NTAN1P3, DYRK2, AC078777.1, IFNG-AS1, AC022511.1, ENSG00000251301, PSMC6P2, NUP107, LOC100507250, ENSG00000256678, ENSG00000289595, ENSG00000257336, ENSG00000257818, LYZ, KCNMB4, TSPAN8,
LOC124902964, FAABTP, LOC100128674, LINC02882, ENSG00000257364, ATXN7L3B, AC025257.1, ENSG00000257497, KRR1, PHLDA1, ENSG00000257839, E2F7, SLC6A15, TMTC3, CEP290, DUSP6, ENSG00000279939, AC009522.1, LINC02391, ENSG00000258271, PLXNC1, AC073655.3, MIR5700, LOC100287148, USP44,
LINC02410, HAL, ENSG00000257878, ELK3, AC008149.1, AC007513.1, CFAP54, SLC9A7P1, APAF1, BLTP3B, BLTP3B-DT, AC010205.1, GNPTAB, NUP37, PARPBP, PMCH, ENSG00000281344, LINC00485, PAH, ASCL1, ENSG00000257994, TTC41P, CHST11, ENSG00000289557, SLC41A2,
NOPCHAP1, C12orf75-AS1, CASC18, CKAP4, AC079174.1, TCP11L2, POLR3B, RPL30P12, MTERF2, CRY1, AC078929.1, ENSG00000257129, WSCD2, CMKLR1, SSH1, SVOP, ENSG00000279630, ENSG00000256262, ACACB, MYO1H, LINC01486, FAM222A, ATP2A2, ENSG00000289311, ARPC3,
GPN3, FAM216A, HVCN1, PPP1CC, CCDC63, MIR6760, ERP29, TMEM116, NAA25, RPL7AP60, RPL6, OAS2, RASAL1, DRC10, TPCN1, SLC8B1, SDSL, LHX5, ENSG00000257935, ENSG00000257359, AC026765.2, MIR620, AC125603.3, ENSG00000290033, NOS1,
RFC5, WSB2, SUDS3, LOC124903031, LOC105370024, CIT, RAB35, RAB35-AS1, RPLP0, PXN-AS1, SIRT4, UNC119B, ACADS, ENSG00000286493, HNF1A, P2RX7, LOC124903037, RNF34, MIR7107, AC084018.1, SETD1B, TIALD, LINC02985, B3GNT4, VPS33A,
ENSG00000256861, ENSG00000257097, ENSG00000289831, DENR, HIP1R, AC027290.1, OGFOD2, ABCB9, ENSG00000256028, ARL6IP4, CDK2AP1, COPS5P2, RILPL1, TMED2, ENSG00000247373, ATP6V0A2, ENSG00000286092, AC068790.3, LOC105370047, SCARB1, BRI3BP, AACS, ENSG00000256128, AC079949.1, AC079949.2,
AC079949.5, ENSG00000279500, AC130404.2, AC117373.2, RIMBP2, AC073912.2, ENSG00000222438, RAN, ADGRD1, ENSG00000279940, ENSG00000279581, ENSG00000280002, AC073578.2, SFSWAP, MMP17, ULK1, PUS1, ENSG00000255992, AC138466.1, LINC02361, ENSG00000280311, PXMP2, POLE, ENSG00000256632, RNA5SP379,
ANKLE2, RNU6-327P, ZNF605, LOC124903064, ZNF84, ZNF84-DT, ZNF140, ENSG00000121388, PSPC1, ENSG00000289235, ZMYM2, ENSG00000279135, ENSG00000233780, ZDHHC20, MICU2, SACS, SPATA13-AS1, RNF17, ENSG00000273628, LINC00463, LINC01053, MTMR6, ATP8A2, AL160035.1, ENSG00000232162,
GTF3A, ENSG00000289827, LNX2, ENSG00000186184, FLT3, POMP, ENSG00000289569, SLC46A3, MTUS2, ENSG00000122043, KATNAL1, ENSG00000289302, HSPH1, RFXAP, SUPT20H, UFM1, LINC00571, PROSER1, NHLRC3, MRPS31, SLC25A15, WBP4, KBTBD7, MTRF1, VWA8,
VWA8-AS1, DGKH, DNAJC15, ENSG00000226519, SMIM2-AS1, TSC22D1, TSC22D1-AS1, RN7SKP4, SLC25A30, ENSG00000251015, CBY2, ENSG00000235366, CPB2, ENSG00000251106, ESD, ITM2B, LPAR6, RCBTB2, AL157813.1, ENSG00000289900, CAB39L, SETDB2, ARL11, TRIM13, MIR3613,
ENSG00000176124, DLEU2, ENSG00000275559, ENSG00000276089, AL137060.3, RPS4XP16, CCDC70, ENSG00000279677, ATP7B, ALG11, NEK5, LOC101929657, ENSG00000237092, TDRD3, PCDH9, ENSG00000232380, BORA, MZT1, KLF12, AL139230.1, COMMD6, KCTD12, FBXL3, MYCBP2-AS1, MYCBP2,
LOC127898562, SLAIN1, MIR3665, POU4F1, OBI1, AL445255.1, MIR17HG, GPC5, ENSG00000289887, MBNL2, RAP2A, AL442067.3, AL442067.1, IPO5, RNF113B, DOCK9, ENSG00000260992, GPR18, CFL1P8, CLYBL, AL137139.2, ZIC2, GGACT, FGF14, BIVM,
POGLUT2, BIVM-ERCC5, ARGLU1, ENSG00000272274, NALF1, LIG4, ABHD13, AL157762.1, AL138694.1, ENSG00000236053, IRS2, AL162497.1, MIR8073, CARS2, PRECSIT, AL442128.2, ENSG00000290808, TEX29, AL139384.2, AL356740.3, F7, GRTP1, ADPRHL1, SLC9D1, GAS6,
GAS6-DT, LINC00454, BX072579.2, RASA3, UPF3A, TTC5, AL356019.1, ENSG00000238344, RNASE12, RNASE4, ENSG00000259171, RNASE6, RNASE1, METTL17, TPPP2, NDRG2, ARHGEF40, OR5AU1, METTL3, TRAV3, TRAV18, TRD-AS1, TRAJ56, TRAJ53, TRAJ50,
TRAJ49, TRAJ48, TRAJ47, TRAJ35, TRAJ36, TRAJ34, TRAJ33, TRAJ32, TRAJ31, TRAJ24, TRAJ23, TRAJ22, TRAJ21, TRAJ20, TRAJ19, TRAJ13, TRAJ12, TRAJ11, TRAJ8, TRAJ7, ABHD4, AC243965.2, OXA1L, OXA1L-DT, MRPL52,
LRP10, PRMT5, PRMT5-DT, PSMB5, CDH24, HOMEZ, BCL2L2, PPP1R3E, SLC22A17, NGDN, DHRS4, DHRS4-AS1, PCK2, PSME1, IRF9, RABGGTA, AL096870.6, AL096870.8, NFATC4, SDR39U1, ENSG00000258744, STXBP6, AL110292.1, MIR4307HG, ENSG00000286479,
G2E3-AS1, G2E3, COCH, ARHGAP5, ENSG00000258655, EGLN3, BAZ1A-AS1, RPL23AP70, ENSG00000259022, SLC25A21-AS1, SLC25A21, LOC100422334, TRAPPC6B, DORIP1, ENSG00000258633, FANCM, LRR1, ENSG00000258568, AL139099.1, DNAAF2, KLHDC1, NEMF, CDKL1, AL359397.1, ENSG00000288855,
PYGL, TMX1, FRMD6, ENSG00000258537, GNG2, PSMC6, STYX, GNPNAT1, GNPNAT1-DT, AL365295.1, AL163953.1, LINC02331, CDKN3, CGRRF1, SAMD4A, LGALS3, DLGAP5, ATG14, KTN1, KTN1-AS1, PELI2, AL138995.1, LOC101927690, AP5M1, EXOC5,
LOC100420347, ARMH4, ACTR10, PSMA3, LINC00216, TOMM20L, ENSG00000258658, DACT1, ENSG00000258563, RPL17P2, C14orf39, SIX4, PRKCH, PRKCH-AS1, ENSG00000288928, AL390816.1, KCNH5, MTHFD1, ENSG00000234911, SPTB, CHURC1-FNTB, CHURC1, GPX2, FNTB, AL355076.2,
PALS1, TMEM229B, ENSG00000271697, ENSG00000258477, ENSG00000258623, AL133313.1, LOC646548, MED6, ENSG00000275630, AC004825.2, SNORD56B, SIPA1L1, LOC124903342, DPF3, ENSG00000239544, ZFYVE1, ENSG00000258813, AC005280.2, ENSG00000285006, ACOT2, ACOT6, BBOF1, ENTPD5, NPC2, ISCA2,
AC013451.2, DLST, ZC2HC1C, BATF, AC016526.4, AC016526.2, ANGEL1, LINC01629, ENSG00000243225, SNW1, SLIRP-OT1, ADCK1, NRXN3, DIO2, DIO2-AS1, TSHR, ENSG00000284959, AL136040.2, STON2, ENSG00000289442, HISLA, PTPN21, AL162171.1, RN7SKP107, NRDE2,
CALM1, LINC00642, LINC02317, TTC7B, DGLUCY, AL135818.2, ENSG00000258446, CCDC88C-DT, CHGA, ITPK1, ENSG00000258595, UBR7, GON7, ASB2, IFI27L2, SERPINA11, AL049839.3, SERPINA3, DICER1, DICER1-AS1, AL356017.1, CLMN, LINC02292, SCARNA13, GLRX5,
ENSG00000275033, BDKRB2, ENSG00000258691, AK7, LINC02299, AL158800.1, CCDC85C, AL160313.1, CYP46A1, EVL, RN7SL523P, LINC00523, ENSG00000289278, MIR539, MIR889, LINC02285, LOC124903386, LOC124903387, ENSG00000289049, AL137779.1, WDR20, MOK, ENSG00000289862, PPP1R13B, PPP1R13B-DT,
ATP5MJ, INF2, ADSS1, AKT1, ZBTB42, CEP170B, AHNAK2, AL512356.5, JAG2, BTBD6, PACS2, TEX22, TEDC1, IGHD3-10, IGHD3-9, IGHD4-11, ENSG00000288730, IGHD6-6, IGHD1-7, ENSG00000254279, IGHV3-21, IGHVIII-47-1, IGHV3-63, ENSG00000276141, ENSG00000290399,
ENSG00000259425, ENSG00000291163, NIPA1, CYFIP1, MKRN3, SNRPN, ENSG00000214265, SNURF, UBE3A, ATP10A, TJP1, AC022613.2, ENSG00000103832, MTMR10, ENSG00000259720, LINC02352, LINC03034, SCG5, AC123768.5, SCG5-AS1, LPCAT4, LOC105370764, AC078909.1, RASGRP1, ENSG00000259580,
ANKRD63, CCDC9B, BAHD1, CHST14, C15orf62, RHOV, ENSG00000274798, ENSG00000251161, ENSG00000259405, OIP5, NUSAP1, LTK, RPAP1, TYRO3, MAPKBP1, PLA2G4F, VPS39, ENSG00000261002, CAPN3, ZNF106, STARD9, TUBGCP4, ZSCAN29, MAP1A, PDIA3,
CATSPER2P1, ELL3, ENSG00000262560, FRMD5, RNU1-119P, RNU1-78P, SORD, GATM, AC025580.3, ENSG00000179362, LOC124900354, CEP152, ENSG00000259700, AHCYP7, TRPM7, LOC128092252, CYP19A1, MIR7973-1, MIR7973-2, TMOD3, ARPP19, LOC107983981, RAB27A, AC018926.2, NEDD4,
RFX7, ZNF280D, TCF12-DT, TCF12, ENSG00000285253, AC025271.3, ALDH1A2, AC084781.1, CCNB2, RNU6-212P, FAM81A, AC092079.2, ENSG00000259513, RORA-AS2, C2CD4A, C2CD4B, LACTB, APH1B, AC007950.1, USP3-AS1, MIR422A, SNX22, PPIB, CSNK1G1, PCLAF,
ENSG00000259316, MIR1272, SPG21, SLC24A1, INTS14, ENSG00000289992, RAB11A, DIS3L, DIS3L-AS1, SMAD3-AS1, MAP2K5, MAP2K5-DT, SKOR1-AS1, CALML4, CLN6, ENSG00000260007, ENSG00000259265, GLCE, RPLP1, ENSG00000289525, MIR629, RNU6-745P, ENSG00000260173, NEO1, STOML1,
ENSG00000280309, UBL7, UBL7-DT, ENSG00000260103, AC012435.3, ENSG00000275527, CSK, COX5A, RPP25, SCAMP5, MAN2C1, ENSG00000260274, SIN3A, PTPN9, AC105020.6, SNX33, ENSG00000187812, ENSG00000291009, NRG4, TMEM266-AS1, ETFA, SCAPER, ENSG00000290666, TBC1D2B, SH2D7,
ENSG00000259562, HYKK, CHRNB4, MORF4L1, TMED3, MTHFS, AC015871.7, ST20-MTHFS, ENSG00000288604, BCL2A1, ENSG00000270919, MIR5572, MIR549A, UBE2Q2P2, CPEB1, ENSG00000260836, CPEB1-AS1, ENSG00000259315, ENSG00000279758, RAMAC, C15orf40, ENSG00000260608, ENSG00000288850, BTBD1, MIR4515,
TM6SF1, AC024270.5, HDGFL3, SH3GL3, ENSG00000176700, ENSG00000254779, LOC105370947, ENSG00000291212, AKAP13, MIR7706, ENSG00000259560, NTRK3-AS1, LINC01586, MFGE8, ABHD2, AC013565.3, RNU7-195P, ENSG00000279708, MIR9-3, LOC105371031, RHCG, MESP1, MESP2, ANPEP, ZNF710,
ZNF774, IQGAP1, AC021422.1, FURIN, MAN2A2, SLCO3A1, FAM174B, ENSG00000289200, ENSG00000288872, RGMA, ENSG00000258754, ENSG00000280048, NR2F2-AS1, AC012409.1, NR2F2, ENSG00000259275, ENSG00000251209, AC022523.1, IGF1R, TTC23, LRRC28, AC015660.5, ADAMTS17, LINS1, ASB7
